# response to muramyl dipeptide

Organism: Homo sapiens
Source: miEAA, miRPathDB GO Biological process mature

microRNAs (2):
- hsa-miR-200c-3p
- hsa-miR-200a-3p
